hydrolase activity, acting on carbon-nitrogen (but not peptide) bonds, in cyclic amides
Candida dubliniensis CD36, Gene Ontology annotations

Catalysis of the hydrolysis of any non-peptide carbon-nitrogen bond in a cyclic amide.

Identifier: GO:0016812
Parent terms: is a hydrolase activity, acting on carbon-nitrogen (but not peptide) bonds
Child terms with annotated genes: hydroxyisourate hydrolase activity (1)
Aspect: molecular function
Evidence codes: IEA electronic annotation

Genes annotated directly (2):
- DAL1 (allantoinase): enables, IEA
- URA4 (dihydroorotase): enables, IEA

Further genes annotated to more specific terms (1):
CD36_22590
